Gene list: Hemoglobin measurement
Species: Homo sapiens
Database: Enrichr library DisGeNET
Set type: genes associated with a disease
Resource: https://www.disgenet.org

Genes (96):
- MARCHF8
- A4GALT (alpha 1,4-galactosyltransferase (P1PK blood group))
- ABCA6 (ATP binding cassette subfamily A member 6)
- ABO (ABO, alpha 1-3-N-acetylgalactosaminyltransferase and alpha 1-3-galactosyltransferase)
- AFF1 (ALF transcription elongation factor 1)
- ALDH2 (aldehyde dehydrogenase 2 family member)
- ATP2B4 (ATPase plasma membrane Ca2+ transporting 4)
- BCAS3 (BCAS3 microtubule associated cell migration factor)
- BCL11A (BCL11 transcription factor A)
- CAPN15 (calpain 15)
- CCDC27 (coiled-coil domain containing 27)
- CCND3 (cyclin D3)
- CLDN14 (claudin 14)
- DCDC1 (doublecortin domain containing 1)
- DENND2B (DENN domain containing 2B)
- DENND4A (DENN domain containing 4A)
- DNM3 (dynamin 3)
- DOT1L (DOT1 like histone lysine methyltransferase)
- EGLN2 (egl-9 family hypoxia inducible factor 2)
- ESR2 (estrogen receptor 2)
- EXOC3 (exocyst complex component 3)
- FAM234A (family with sequence similarity 234 member A)
- G6PD (glucose-6-phosphate dehydrogenase)
- GLIS3 (GLIS family zinc finger 3)
- GMDS (GDP-mannose 4,6-dehydratase)
- GMPR (guanosine monophosphate reductase)
- GNB2 (G protein subunit beta 2)
- GPRC5A (G protein-coupled receptor class C group 5 member A)
- H2AC6 (H2A clustered histone 6)
- HBD (hemoglobin subunit delta)
- HBE1 (hemoglobin subunit epsilon 1)
- HFE (homeostatic iron regulator)
- HK1 (hexokinase 1)
- HPR (haptoglobin-related protein)
- KCNN4 (potassium calcium-activated channel subfamily N member 4)
- KLF7 (KLF transcription factor 7)
- KLHL29 (kelch like family member 29)
- LINC00624 (long independently transcribed non-coding RNA 624)
- LINC01169 (long independently transcribed non-coding RNA 1169)
- LINC02210-CRHR1 (LINC02210-CRHR1 readthrough)
- LIPC (lipase C, hepatic type)
- LUC7L (LUC7 like)
- MIDEAS (mitotic deacetylase associated SANT domain protein)
- MITF (melanocyte inducing transcription factor)
- MPST (mercaptopyruvate sulfurtransferase)
- MTX1 (metaxin 1)
- MYRF (myelin regulatory factor)
- NASP (nuclear autoantigenic sperm protein)
- NDUFAF6 (NADH:ubiquinone oxidoreductase complex assembly factor 6)
- NPRL3 (NPR3 like, GATOR1 complex subunit)
- NRG4 (neuregulin 4)
- NT5DC2 (5'-nucleotidase domain containing 2)
- NYAP1 (neuronal tyrosine phosphorylated phosphoinositide-3-kinase adaptor 1)
- PFAS (phosphoribosylformylglycinamidine synthase)
- PFKM (phosphofructokinase, muscle)
- PIEZO1 (piezo type mechanosensitive ion channel component 1 (Er blood group))
- PLCG1 (phospholipase C gamma 1)
- PMS2P1 (PMS1 homolog 2, mismatch repair system component pseudogene 1)
- PNPLA3 (patatin like domain 3, 1-acylglycerol-3-phosphate O-acyltransferase)
- POMP (proteasome maturation protein)
- PPARG (peroxisome proliferator activated receptor gamma)
- PRKAG2 (protein kinase AMP-activated non-catalytic subunit gamma 2)
- PRKAR1B (protein kinase cAMP-dependent type I regulatory subunit beta)
- PRKCE (protein kinase C epsilon)
- PROX1 (prospero homeobox 1)
- PVT1 (Pvt1 oncogene)
- RAB4B-EGLN2 (RAB4B-EGLN2 readthrough (NMD candidate))
- RANBP10 (RAN binding protein 10)
- RCL1 (RNA terminal phosphate cyclase like 1)
- RGS14 (regulator of G protein signaling 14)
- RSPO3 (R-spondin 3)
- SBF2 (SET binding factor 2)
- SH2B3 (SH2B adaptor protein 3)
- SHROOM3 (shroom family member 3)
- SIM2 (SIM bHLH transcription factor 2)
- SMAD7 (SMAD family member 7)
- SPATA33 (spermatogenesis associated 33)
- SPTA1 (spectrin alpha, erythrocytic 1)
- STK36 (serine/threonine kinase 36)
- TEX41 (testis expressed 41)
- TFCP2L1 (transcription factor CP2 like 1)
- TFR2 (transferrin receptor 2)
- THRB (thyroid hormone receptor beta)
- TIMM23 (translocase of inner mitochondrial membrane 23)
- TMEM79 (transmembrane protein 79)
- TMPRSS6 (transmembrane serine protease 6)
- TRIM58 (tripartite motif containing 58)
- TRPS1 (transcriptional repressor GATA binding 1)
- TXNL4B (thioredoxin like 4B)
- TYMP (thymidine phosphorylase)
- UGT8 (UDP glycosyltransferase 8)
- UVRAG (UV radiation resistance associated)
- VAV2 (vav guanine nucleotide exchange factor 2)
- VEGFA (vascular endothelial growth factor A)
- VMP1 (vacuole membrane protein 1)
- ZC3H4 (zinc finger CCCH-type containing 4)
